microRNA set: GO0035524 proline transmembrane transport
Species: Mus musculus
Database: miEAA, miRWalk GO mature

microRNAs (7):
mmu-miR-136-5p, mmu-miR-15a-5p, mmu-miR-17-5p, mmu-miR-19b-3p, mmu-miR-26a-5p, mmu-miR-297a-5p, mmu-miR-30e-5p
